ammonium excretion
Danio rerio, ZFIN single-gene phenotypes, by affected structure or process

The elimination of ammonium ions from an excretory cell.

Identifier: GO:0140734
Parent terms: is a excretion
Aspect: biological process

Genes whose perturbation gives this phenotype (1):
- slc71a1-1 (solute carrier family 71 member 1-1): (decreased process quality) WT + MO1-mfsd14a1 ZDB-PUB-220921-22
